Set: 16518402-SuppTable1
Species: Homo sapiens
Database: Harmonizome dataset GeneSigDB Published Gene Signatures
Study: PMID:16518402
Link: http://genesigdb.org/genesigdb/signaturedetail.jsp?signatureId=16518402-SuppTable1
Set type: PubMedID
Association: gene-PubMedID associations by PubMedID of publication reporting gene signature
Measurement: association by data aggregation

Genes (48):
PDE7A, UBR5, ATP6V1C1, NSMAF, EXT1, ECI1, FOXJ1, FOXK2, RFTN1, PCBP2, COG1, CHMP4C, TPD52, TOB1, RAB2A, ZNF174, YPEL2, ZBTB10, IRAG2, TRIO, MAPK9, CA2, UQCRB, FUS, JPT1,
ZHX2, ZNF704, GPS1, FGFR4, RFX2, FABP4, ANKH, FOSL2, MTFR1, COPS5, RB1CC1, TMEM65, NCOA2, MTSS1, NASP, KRT5, FZD6, TNFRSF11B, PAG1, MYC, COG2, ADHFE1, MAL2
